microRNA set: arsonoacetate metabolic process (GO:0018872)
Species: Homo sapiens
Database: miEAA, GO Annotations indirect mature

microRNAs (93):
hsa-miR-6500-3p hsa-miR-130b-5p hsa-miR-18b-5p hsa-miR-6783-3p hsa-miR-34b-3p hsa-miR-1224-3p hsa-miR-18a-5p hsa-miR-4430 hsa-miR-1827 hsa-miR-6513-3p hsa-miR-211-5p hsa-miR-3135b hsa-miR-3614-5p hsa-miR-665 hsa-miR-4680-3p hsa-miR-23a-5p hsa-miR-99a-5p hsa-miR-7160-5p hsa-miR-6748-3p hsa-miR-4279 hsa-miR-4740-3p hsa-miR-367-5p hsa-miR-4753-3p hsa-miR-5571-5p hsa-miR-6787-3p
hsa-miR-6746-5p hsa-miR-6778-3p hsa-miR-5690 hsa-miR-4761-5p hsa-miR-4722-3p hsa-miR-6727-3p hsa-miR-623 hsa-miR-3672 hsa-miR-138-1-3p hsa-miR-4427 hsa-miR-6790-3p hsa-miR-23b-5p hsa-miR-6734-3p hsa-miR-192-5p hsa-miR-3652 hsa-miR-3140-3p hsa-miR-4722-5p hsa-miR-940 hsa-miR-3929 hsa-miR-5187-3p hsa-miR-485-5p hsa-miR-8055 hsa-miR-6747-3p hsa-miR-4649-3p hsa-miR-150-5p
hsa-miR-640 hsa-miR-6852-5p hsa-miR-6742-3p hsa-miR-6808-5p hsa-miR-6814-5p hsa-miR-498-5p hsa-miR-6805-3p hsa-miR-6817-3p hsa-miR-8079 hsa-miR-6821-3p hsa-miR-6885-3p hsa-miR-5006-3p hsa-miR-4755-5p hsa-miR-215-5p hsa-miR-6884-5p hsa-miR-216a-5p hsa-miR-129-5p hsa-miR-4423-5p hsa-miR-1245a hsa-miR-1267 hsa-miR-20b-3p hsa-miR-939-3p hsa-miR-6873-3p hsa-miR-5693 hsa-miR-1343-3p
hsa-miR-4735-3p hsa-miR-1976 hsa-miR-216b-5p hsa-miR-3194-3p hsa-miR-6893-5p hsa-miR-183-3p hsa-miR-6501-5p hsa-miR-4478 hsa-miR-4524a-3p hsa-miR-26b-5p hsa-miR-5699-3p hsa-miR-4421 hsa-miR-744-3p hsa-miR-6771-5p hsa-miR-204-5p hsa-miR-5691 hsa-miR-6864-3p hsa-miR-3120-5p
